Organism: Homo sapiens
Source: Harmonizome dataset InterPro Predicted Protein Domain Annotations
Set type: protein domain
Association: protein-protein domain associations by sequence similarity to domain signatures
Measurement: association by computational motif search

Genes (8):
EFNA1, EFNA2, EFNA3, EFNA4, EFNA5, EFNB1, EFNB2, EFNB3

Gene set: Ephrin
Link: https://www.ebi.ac.uk/interpro/entry/IPR001799
